Relations of Homo sapiens PRPF38B in MSigDB transcription factor motif sets, through Pathway Commons

PRPF38B has its expression controlled by ALX1; AR; E2F1; EBF2; ETV4; FOXO4; JUN; MYB; MYOD1; NHLH1; NKX2-1; PAX5; PBX1; PRRX2; STAT1; STAT6; TCF3; TFCP2; TRAF4; VDR; VSX1; YY1; ZEB1.